Organism: Sus scrofa
Source: Gene Ontology annotations
Aspect: cellular component
Evidence codes: IEA electronic annotation

Genes annotated directly (1):
- MKLN1 (muskelin 1): is active in, IEA

GO term: postsynaptic specialization membrane of symmetric synapse
The membrane component of the postsynaptic specialization of a symmetric synapse. This is the region of the postsynaptic membrane in which the population of neurotransmitter receptors involved in synaptic transmission are concentrated.
Identifier: GO:0099164
Parent terms: is a postsynaptic specialization membrane; part of postsynaptic specialization of symmetric synapse
